NR3C1 (nuclear receptor subfamily 3 group C member 1)
Homo sapiens, ChEA3 tissue library, urinary

Content: genes co-expressed with the factor in samples of this tissue

Co-expressed genes (300):
BIRC3, EVI2A, BTG1, BTN3A1, RAB8B, TENT4B, MBNL1, SHOC2, BTN3A3, APBB1IP, LYSMD2, TLR3, WASHC4, FYB1, PLEK, LPXN, RPS23P8, EVI2B, CD2, TAGAP, RP11-43D4.2, WAS, BTN3A2, UBE2V1P3, OSBPL8,
TRBC1, DDX43P3, RP11-425L10.1, TBX21, PIK3CG, BTK, SNRPFP1, SLC9A9, BMP2K, CXCL13, KCTD9, GZMK, BCL2A1, GAS2L3, PIP4K2A, ZC3HAV1, SNX20, EOMES, STAT1, CD3E, IRF8, CD3D, SH2D1A, TPSAB1, CYLD,
RP11-652G5.2, CXCR3, RP11-277P12.6, IL15RA, TRAC, CLEC9A, GZMA, FEM1C, CD69, IGHG3, CD4, ADCYAP1, BCL11B, IGLC1, CD40LG, GIMAP5, PIK3AP1, CCDC74BP1, TIGIT, CD8A, CCL4, FAS, SIRPG, SCML4, FHIP2A,
FPR3, CTA-276O3.4, GPSM3, TRBC2, HDC, CCL4L2, MTCO1P24, NR4A2, ALOX5AP, CD52, SIT1, ABRAXAS2, KLRF1, XCL2, CD247, CLEC4A, CXCR4, PAG1, RGS1, CTC-398G3.1, CACNA2D1, CCSER2, RGS2, SH3KBP1, HCST,
RP11-12M9.3, FCRL6, CD37, PCGF5, AC092933.3, STK17B, CLECL1, XXBAC-BCX360G3.2, XXBAC-BPG554J19.2, ABCC2, MS4A4A, DOCK2, RUNX3, IFNG, TRGC2, CD8B, ZNF736P12Y, FCHSD2, RP5-1174J21.1, RP5-1099D15.1, RP11-40C6.2, CD79A, RB1, CCL8, ACKR1,
HCFC2, DPYD, ARRDC3, APOBEC3H, XCL1, SEC24A, JAK2, AC008759.1, TPSB2, IGLC2, MBNL2, HERPUD2, RP11-771F20.1, NKG7, CREBRF, ZNF106, TLR6, PNRC1, CELF2, SLAMF6, MS4A7, FOXN2, GGTA1P, DPP8, FASLG,
LTB, SLC41A2, CTSW, CYTIP, RP11-563H6.1, PTK2B, MTND4P24, ADAM9, EIF1P3, MTND6P4, RPL10P3, TRBV3-1, GMFG, PPP3CC, CPNE8, ZNF736P4Y, RAB30, IRF2, VCAM1, TBK1, MTND6P3, GIT2, IGHG4, TAOK3, PPP3CA,
LCP2, IFIT2, ARHGAP30, LOX, ZBTB14, CTD-2184D3.1, USP12, SAMHD1, CSGALNACT2, XXBAC-BPG170G13.31, ZEB2, FNIP1, PIK3CA, GLCCI1, RP11-328L11.1, COX7CP1, HPS3, RPL18AP3, DOCK10, RP11-234N17.1, POU2F2, SLC15A4, CDC42SE2, TRGVA, RP11-174N3.4,
LYSMD3, MTND4P13, IGHGP, GTF2A1, RPL7P2, CDK19, RP5-1052M9.1, IKZF1, RP11-67P15.1, RPL7P9, RPL41P2, MTND4LP1, RPL34P34, MTCO2P2, AC005786.3, GRAP2, HMGB1P22, SNX10, RP11-761N21.2, AC016739.2, FICD, RP11-345J4.6, SIGLEC7, SPIRE1, PRF1,
IFI44, GPR18, HLA-DRA, MXI1, RGS10, GAB3, GVINP1, OSMR, IGLC7, PJA2, PLXDC2, PARP9, RPL35AP4, AOAH, CTLA4, RP11-692N5.2, ANKIB1, CRTAM, IL16, HPS5, C1S, EFR3A, PRDM1, RP11-253E3.1, TMEM243,
AC008065.1, TRBV14, ELOVL7, GZMM, MYO1G, GIMAP2, IL2RB, EGFR, AC007326.12, CASP4, PTPRCAP, HLA-DPB1, NCF4, NCR3, CHIC1, CEP120, RPL32P14, GFI1, CD53, GIMAP7, ELF1, RPS20P14, AC092066.6, HLA-DOB, FAM30B,
TAP1, KLHL28, TIMM8BP2, GTF2H1, IL2RG, ARHGAP9, CLEC2B, LCP1, TNFSF13B, BTF3P14, CD300A, ZC3H7A, CYBB, MAN2A1, CHST9, PLXNC1, SAMD9L, BIRC2, PPIAL4E, NMNAT1P3, CASP8, CCR5, SMARCA2, HLA-DRB1, C19orf38
